Gene list: Cognitive changes
Species: Homo sapiens
Database: Enrichr library DisGeNET
Set type: genes associated with a disease
Resource: https://www.disgenet.org

Genes (23):
SORL1, SORT1, APOE, ESR1, MAPT, CDX2, LRP2, VDR, APP, CRP, MTHFR, CTNND2, GRN, ACE, IGFBP2, COMT, BDNF, WRN, CHMP2B, FTO, SOD1, SPAST, TOMM40
